Organism: Homo sapiens
Source: Harmonizome dataset HuGE Navigator Gene-Phenotype Associations
Set type: phenotype
Association: gene-phenotype associations by automated GWAS curation
Measurement: genetic association by text-mining

Genes (54):
AHR, AHRR, AKR1B1, AR, ARNT, ARNT2, ATF3, BMP4, BMP7, CYP17A1, CYP19A1, CYP1A1, CYP1A2, CYP1B1, CYP2B6, CYP3A4, DGKK, ESR1, ESR2, EYA1, FGF10, FGF8, FGFR2, FKBP4, GLI1,
GLI2, GLI3, GSTM1, GSTT1, HOXA13, HOXA4, HOXB6, HOXD13, HSD17B3, HSD3B1, HSD3B2, INSL3, IRX5, IRX6, MAMLD1, MID1, NR1I2, NR5A1, RXRA, RXRB, RXRG, SF1, SHH, SOX9, SRD5A2,
SRY, STARD3, WT1, WTAP

Set: Hypospadias
A physical disorder characterized by an abnormally placed urethral opening on the underside of the penis or on the perineum. (Human Disease Ontology, DOID_10892)
